Gene list: cytoplasmic part (part 2 of 2)
Species: Homo sapiens
Database: Harmonizome dataset COMPARTMENTS Experimental Protein Localization Evidence Scores
Description: Any constituent part of the cytoplasm, all of the contents of a cell excluding the plasma membrane and nucleus, but including other subcellular structures. (Gene Ontology, GO_0044444)
Set type: cellular component
Association: protein-cellular component associations by integrating evidence from experimental studies
Measurement: association by data aggregation

Genes, continued:
SLC25A22, SLC25A26, SLC25A24, SLC25A25, COPB1, COPB2, CFAP299, HPF1, PSTPIP2, SNX17, SNX15, SNX14, SNX11, SNX19, TMEM87B, BOD1L1, MAP4K1, MAP4K5, EIF4EBP2, NUMB, PSAT1, PXK, SPINT1, KHK, NXN,
EPSTI1, OTX1, EEF1B2, BRAP, LCA5L, NELFA, IRX1, CLEC2D, GPRASP2, APOA1, XPO1, XPO5, XPO6, XPOT, GIT1, SPARC, DBNDD2, DBNDD1, BMERB1, SLIT2, LYPD6, TBL2, PDE8B, DBT, ASTE1,
MED8, CCDC90B, TCF4, PPP5C, MDN1, AMPD3, AMPD2, TET1, RUSF1, PRDX6, PRDX5, AXIN2, CSTB, CD38, R3HDM1, ACADS, SEC16A, ACADL, SUCO, ZC2HC1C, FAM199X, ADAMTS10, PLCE1, DEF8, GALT,
GALE, ALDH1A3, CD22, EYA4, EYA2, IGFN1, CTIF, RHOA, SMC4, OGFOD1, ZNF480, ZNF484, ZNF487, TRAF2, TRAF5, TRAF6, ESD, METTL16, RIOK2, NPR2, TMEM184B, POLR1A, POLR1B, POLR1D, HOXB9,
HOXB6, DYRK2, NR2F1, ELL2, EIF2S1, EIF2S2, TMEM222, DCTPP1, DHRS7, DHRS1, DHRSX, TPO, SNAI1, OSBPL11, ENG, FAM81A, SET, COL25A1, ELMOD3, FEM1B, METTL21A, TMED10, LTBR, MAP3K8, MAP3K9,
MAP3K2, MAP3K1, MAP3K7, MAP3K4, SETD2, SETD5, SETD6, PSRC1, PRSS21, RRM2B, ABRACL, FLACC1, MAST2, RBFOX2, GALK2, FARSB, FARSA, IL23A, TLN2, TLN1, STRN, NTMT1, RNASEL, CCDC83, ZNF567,
FAM161B, STYXL1, TOP2B, FGF5, FGF3, CMSS1, OLFML2A, SDC1, SDC2, SDC4, XYLB, NUMA1, DGKH, DGKE, ZNF169, TXNDC15, TXNDC16, ZNF160, LHX1, VEGFA, RHEB, EMC8, EMC3, COL2A1, AARS2,
MEAK7, EXOC3, EXOC1, EXOC6, EXOC4, EXOC8, ANK2, CENPE, SSH1, CENPV, CENPT, MIF4GD, TRIB2, DHX30, CABIN1, ZNF768, MYO9B, EZH2, RAVER2, BOLA1, NDUFB5, NDUFB4, ANKRD45, ANKRD44, PHB1,
KANSL1, SENP7, RBM33, MCMBP, CARD19, ZNF30, SHOC1, SH3GL1, ITPRIPL2, UPP2, CYBRD1, SPAG1, SLC2A10, POFUT4, MTHFD2L, ARHGEF28, P4HTM, DSCAM, SPRING1, TDO2, IL18R1, CFAP53, MANF, CBL, NPDC1,
HIC1, RXRA, ABCA7, NBEAL1, EFNB2, TSNAX, FTSJ1, DERL1, DERL2, TIMM29, BRME1, FBN2, ZBTB26, MIR3124, XTBD1, NCEH1, MPP1, MPP7, PALS1, MPP4, MYLK, FNDC3A, FNDC3B, CORO2A, CCDC138,
STK33, STK36, DNAAF5, CLEC16A, PLXNA1, PBDC1, ASNS, MAP2K3, MAP2K2, MAP2K1, BORA, KDM5A, IFT122, ETV6, IKZF5, CDR2, BRPF3, BRPF1, LUZP6, LUZP1, SPR, SPN, SP4, ATP2A1, FAM169A,
SDK1, RETREG3, RETREG2, RNF114, SPHK1, BEGAIN, XPA, ATG4C, ATG4A, DPYSL3, MLF2, RSPH1, DENND4C, ITGB1BP2, RAC1, GARIN1B, CLCN6, DNAJA2, DNAJA3, DNAJA1, DNAJA4, CYREN, MRPL23, MRPL22, CHD1L,
RNF130, RAPH1, RNF138, GID4, MYO1D, MYO1C, ANAPC13, BCR, CTPS2, CEP57, NEMF, LGALS3, TRNT1, MYO10, LPGAT1, ILKAP, WRAP53, TAX1BP1, ZFAND6, ZFAND5, ZFAND1, LGTN, SLC39A13, SLC39A14, CEP126,
SMAD4, EVI5, MICAL2, BMP6, MTURN, TERF2, RASSF8, RASSF1, RASSF3, CAP1, TTC3, CAPS, CAPG, MPG, MCPH1, CYRIB, CORO6, KLHDC8B, IL6ST, SBF2, LMBRD2, PHPT1, CFAP263, PPP1R7, CAMSAP2,
PPP1R2, RRP15, ACAT2, CMTR1, SLC37A3, SLC37A4, CDK17, CDK14, BFSP2, BFSP1, FAM216A, MMP24, TSFM, DAAM2, YIF1A, MRPS34, TBC1D5, CNOT6L, CSKMT, PRKAA1, DDX23, DDX20, ZNF155, TRUB2, PARD6B,
STOML2, STOML1, TIMM8A, NT5C, NT5E, INSYN1, GNAS, GNAL, FST, METTL25B, PLEKHM3, MSI2, MSI1, ENGASE, COQ9, C1R, COQ3, WWC3, GPR107, RNF7, PRPF40A, LRRC63, SIRAL2, SIRAL1, ACTR6,
ACTR2, KHDRBS2, CBY2, WNT8A, HIPK3, HIPK1, LARP7, CDKN1B, TMEM123, ZC3H7A, S100A3, LONRF1, SINHCAF, ANKRD11, TUSC2, RUVBL1, RUVBL2, NUDCD2, NUDCD3, NUDCD1, GMNN, NUDT17, NUDT18, STX8, IFI6,
STX3, STX2, STX5, STX6, RPS3A, DRG2, LRSAM1, PHYKPL, GNPTG, TBC1D22B, TBC1D22A, NKTR, KIF2C, ENSA, BRCA1, KIF24, KIF22, TASOR, TASOR2, PDZK1, GTPBP4, GTPBP3, TIPIN, PLK1, SMS,
KLHL28, PCGF3, ATP8B2, ATP8B1, ZBTB33, ZBTB37, SMC1A, AURKAIP1, PFDN1, PFDN2, PFDN5, MTHFS, DDOST, MCOLN1, EFTUD2, ERLIN1, NUDT16L1, ACT, CPSF7, MAD1L1, TTLL5, TTLL4, HYCC1, NOA1, GCC2,
TBC1D8B, DAB2IP, TRDN, MCC, FERMT1, ZNF354A, DNAJB11, SAXO6, WWTR1, SGO1, CD68, ISCU, EHBP1L1, ADAMTS20, GLIS3, DCP1B, USP13, SMIM7, UQCC5, SREBF1, OXCT1, ZNF320, MTA1, SLC28A3, DIMT1,
POLR3GL, PARP12, PARP10, PARP11, BACH1, WSB1, MOGAT3, RPS6KA1, RPS6KA2, RPS6KA4, FTCD, SPNS1, HEXD, ERMARD, RAB23, RAB25, RAB26, CD74, PPP2R3A, NQO2, ARRDC2, KIAA0930, RABGAP1L, ELK3, ELK4,
CEP97, TRAF3IP2, C1orf21, TMEM214, COX10, TMEM218, UQCC6, ALCAM, FBXW9, FBXW4, YKT6, TJP2, TJP1, RHPN2, TOR1B, CHCHD1, CANT1, PNKD, KAT7, PNRC1, GAPDH, RPUSD1, ZFAT, ZNF614, SLC3A2,
NLRP10, CAMK1D, TRMO, RDH14, C2orf80, ZSCAN20, TDRD5, WDR55, WDR54, MBTPS2, EIF4G3, WDR59, MACIR, MFSD6, USP54, USP53, ZNF518B, B3GALNT2, TACC2, KIF20B, KIF20A, ZNF557, ADRM1, RPL38, RPL36,
RPL34, ATF5, ATF4, PLPP2, BUB1B, CTTNBP2, MDFIC, SNRNP25, SNRNP27, ANKS6, SENP6, BHLHE40, ECHDC3, SARS1, WRNIP1, HERPUD1, BRMS1L, TSC22D2, CD2BP2, GADL1, ADAMTSL4, CA9, KNSTRN, IRS1, FGFR4,
DCTD, UBE2H, UBE2K, NAA15, UBE2F, UBE2Z, HDHD2, PDE3A, NDUFA8, BIRC3, ANKRD17, ANKRD12, ANKRD10, MEA1, CRY2, HAUS7, HAUS2, TNFAIP6, TNFAIP3, DTX3L, SDCBP, LMBR1, ANKRD34C, CSE1L, MARCKSL1,
UNC45A, UNC45B, VPS8, ARHGEF11, ARHGEF12, ARHGEF17, ARHGEF18, GPLD1, SLC39A1, SCAF1, CAD, COA5, COA4, COA6, COA1, ARSF, ARSA, UFC1, ACP7, ZNF184, ZNF181, MOAP1, ZNF236, TRAM2, TGFB1,
MTERF3, MTERF4, VAMP4, VAMP7, VAMP8, TGFBI, VRK1, VRK2, CRYL1, ALPK2, FAM184A, HSPH1, GIMAP8, MYOM3, FBXO7, FBXO8, MYEF2, DNAJC1, CORO1C, WASF2, HECTD4, LZTFL1, RALGAPA2, KCNMB3, PNCK,
NPRL3, NPRL2, SIRT2, SIRT1, SIRT7, SIRT5, KDM6A, NAGK, PGAP3, MFAP3, MFAP1, HBS1L, GYPA, GYPC, SNAP25, LITAF, SNAP29, SFXN5, SFXN2, SFXN1, CCT3, CCT4, CCT5, SWI5, ASPA,
ASPH, LRRC2, TNIP2, LBR, ACIN1, TSEN15, SNX3, SNX7, SNX5, ORAI3, FABP7, FABP4, FABP5, FABP2, FANCD2, EP300, NEU3, SLC30A5, SLC30A7, SLC30A6, EML1, CNN3, CHAC1, XKR9, EIF5B,
COPRS, DRAM2, RPL13A, KMT2A, RO60, NNT, RPP30, FDPS, DENND5A, TNC, ARMC6, LRG1, ARMC1, MRM1, CHGA, MSN, SIGLEC8, NCBP1, NT5DC3, CBLB, ZNF44, PNISR, LILRB5, PPTC7, NOL8,
NOL6, OLIG2, OLIG3, CDC45, YLPM1, PRL, DLD, NUDT1, COL16A1, LARS1, MEF2B, MEF2A, LCORL, RPLP0, SLC16A2, ARHGAP33, ARHGAP39, TAOK3, TTN, SLC15A1, PQBP1, SLBP, HIF1A, ABCF3, PRKAB1,
LRCH4, LRCH1, MBD3L1, ZNF106, RALGAPA1, LRRC37B, TMEM266, PEX19, FAM174C, PLEKHJ1, CRMP1, DCUN1D1, DCUN1D2, DCUN1D3, IL17RD, IL17RA, TES, RPS19BP1, ALS2, LRRC57, LRRC58, CCDC146, MT-ATP8, OSBPL8, OSBPL9,
OSBPL2, OSBPL3, OSBPL7, CCBE1, LMO7, ATPAF2, LARS2, PSMC1, PSMC3, PSMC4, PSMC5, PSMC6, MARCHF1, CDKN2B, WT1, HCCS, RIPOR1, ACCS, EHHADH, FREM2, PID1, GSKIP, TIAM2, GFOD2, GFOD1,
KATNAL1, ATG13, ATG14, FRMD8, GLCE, GSTM2, RCHY1, CPT1A, TPST1, MCM7, MCM6, MCM2, DUSP14, DUSP10, SQSTM1, IFT25, CFAP276, DRC2, CCDC68, SH2D5, SART1, SLC25A42, SLC25A45, OTULINL, ANKEF1,
PDZD8, C8orf48, UST, PACS1, SBNO2, RNF166, ZBTB41, ZBTB45, ZBTB48, FDXR, MRPL55, MRPL51, MRPL52, DRC9, IQCE, IQCH, WDTC1, FDX1, NF1, ATXN7, ATXN1, STRIP2, LASP1, MICALL1, MREG,
EBAG9, EEFSEC, SCARB2, NIBAN1, MYBPC1, SPRY4, USF1, SLIRP, DYNC1H1, TPD52, ARMH1, LIMA1, TCF7L2, GBF1, DDT, LAMC2, LAMC1, PCBD1, RIMBP2, MTSS2, MDH1, CASP4, CASP3, CASP9, KRT23,
KRT24, PNMA1, SRP19, ASPM, NCF2, UNC13B, OSGIN1, C17orf58, MAP7D3, MAP7D2, MAP7D1, IFNAR1, IRAK1, IRAK4, CEP295, ACVR1C, SERPINE1, PDLIM4, PDLIM5, MCCC2, ZDHHC1, TNK2, ZDHHC5, ZDHHC9, HES6,
CAPNS1, CDC123, DYNC2I1, GPR156, GPR158, RPTOR, SLC25A3, KPNB1, RTN2, RTN3, CYB561D2, HUWE1, PKP3, ANTKMT, EYS, ELMO3, RAMAC, ATXN7L3, ATXN7L2, RAB13, RAB1A, RAB1B, BORCS7, CATSPERQ, TMEM245,
LSM1, DCBLD2, MYRF, MIIP, PCDHB4, INSM2, RPAP1, NAXE, TMTC1, OCEL1, GAL, GAK, SUV39H2, CPNE3, SCO2, NDST2, GFRA3, ADAMTS15, SLMAP, LNX2, IFT74, SNX9, SYDE1, MCEE, PDIA6,
PDIA5, PDIA4, TSGA10, FIRRM, TSG101, NICOL1, FGL1, FGL2, MAGEA1, HOMER1, HOMER2, THAP2, THAP3, C3orf52, TRIM11, DDX42, SCMH1, EPS8L1, EPS8L2, YOD1, CROCC, LACC1, TXNDC9, TXNDC2, TENT5A,
PRMT9, TMEM176A, CD207, UMPS, DHX57, BLOC1S4, GCDH, PRICKLE2, SLC16A14, VEZT, CREBL2, PLIN3, SMAP1, SMAP2, CYTIP, TMEM120B, THAP10, TYW2, ANKRD27, ANKRD24, TRIM35, KALRN, MOCS2, TANGO6, ADISSP,
N4BP1, N4BP2, HEATR3, HEATR1, FUCA2, IKBKB, IKBKE, DYRK1A, IMPA1, PLAGL2, SLC46A3, SERPINA10, SDR9C7, H1-0, FIGNL1, PNPT1, ALOX12, INPPL1, ALKBH4, COQ8B, ADCK5, ADCK2, LMAN1, IDH2, GLYR1,
SIK1, SIK2, DUS3L, QARS, RAB9A, BPGM, CUTC, ADGRE5, IFITM1, ATP11B, COQ10B, TSPOAP1, SLC26A6, LRRC8D, SACK1H, NPM3, TMEM25, AP5S1, GIP, SCGN, BNIPL, PAICS, VWA5B2, VTA1, BNIP2,
NAB1, AKAP13, AKAP10, SKIDA1, WDR89, JAG2, JAG1, AJUBA, USP24, DEPDC1B, USP21, USP20, CCSER2, CDH1, CDH3, TERF2IP, C1orf56, PGBD1, ECSIT, SUPT6H, ZNF500, ZNF503, ZNF507, NUAK2, FGD1,
FGD3, KEAP1, POLA2, POLA1, FBRSL1, MEGF9, ZBTB2, ARK2N, ZBTB4, CARD10, CARD17P, CUL4B, GLCCI1, SLC6A1, SLC6A9, FMNL2, FMNL3, MAPRE3, OBI1, MED28, MED21, MED27, SEPTIN7, SEPTIN2, TRIAP1,
PARP8, MPST, ALDH7A1, YES1, STAM2, ZCCHC2, ARID3A, NECAB1, FNBP1, BTN3A3, YTHDC2, GCLM, GRHL1, GCLC, WIPI2, PKDCC, ATP6V1D, ATP6V1A, DTL, ATP6V1H, RAP1GDS1, IL11RA, RBM17, RBM19, SUCLA2,
RELL1, ZNF18, NFE2L2, ARAP2, STK17B, CYB5R2, CYB5R1, TGFBR3, MLLT10, BCAR1, BCAR3, CD99, C6orf62, SOX4, MIMS1, MIMS2, OSBPL1A, CRTC1, CRTC3, SDHAF3, SDHAF4, PRTFDC1, NUSAP1, PCOLCE2, AACS,
NR1H3, ABCC8, ABCC9, ABCC4, ZZEF1, DNM2, MRPL58, ZNF282, RAD23B, RCOR3, TIMM23, ELF2, MICOS13, SLFN11, CFL2, SLFN13, PLEKHG2, RNF14, RNF17, RNF10, CAMK1, STK40, COL4A1, HLCS, COX4I1,
CCDC117, MCM10, UQCRC2, UQCRC1, GGCT, EIF2B4, EIF2B2, EIF2B1, MAB21L4, IFT140, TMEM141, RTKN2, FAM32A, ZMAT2, MYBL1, MYBL2, TARS1, PSMA6, MBNL1, MBNL3, MYCBP, HABP4, NDRG1, NDRG2, NDRG3,
NDRG4, SRSF5, CISD2, CLNS1A, ZNF582, ZER1, FHIP2A, SRC, ZNF326, ZNF329, SRM, EIF2AK2, TIMCC, TIMM17B, PIGB, PIGG, PIGL, PIGN, PIGQ, PIGR, PIGX, NTRK2, NTRK3, SAP18, ATG2A,
NHP2, TPRKB, TALDO1, CRY1, WEE2, AKAP4, AKAP7, EIF2A, CETN3, DNAJC8, DNAJC5, DNAJC6, DNAJC7, DNAJC3, SORT1, RNF157, SPAG16, SPAG17, PMPCA, NEO1, P2RY2, GUK1, MTCL3, TCP11L1, TAOK2,
SLC22A14, NSMCE1, ARHGDIB, TOP1MT, TANC1, CES1, CES2, SAC3D1, RAET1E, ERBB2, SMPDL3B, SELENOS, SMPDL3A, PKNOX2, MED13L, DPF2, VPS41, BCAP29, GMEB2, SZRD1, BLMH, KLF17, GBE1, NDUFS2, NDUFS3,
NDUFS4, NDUFS8, ZRANB1, ZRANB3, CLTC, CPNE5, SNRPA, ZDHHC17, ZDHHC13, PRKAG2, ZNF174, ZNF175, DDX43, PTER, PTEN, ELAVL1, LSM14B, SPSB3, HINT2, HINT3, PLEKHO2, E2F4, ZDBF2, CTBS, ARFGAP3,
IFI27L2, ZNF436, RALGDS, ACTL8, TXLNA, FEZ1, FEZ2, IL12RB2, ATP6AP1, ATP6AP2, ACOT8, ACOT9, ACOT7, RBBP9, RBBP4, NARS1, GSPT2, GSPT1, RALGPS2, MIER2, TENT4A, TENT4B, LRBA, TOLLIP, PPP2R5D,
PPP2R5C, LCMT1, CAPN14, HYI, MPRIP, THUMPD1, THUMPD3, CHORDC1, PXDNL, AFDN, MLLT1, MLLT3, SYNJ1, SYNJ2, IL15RA, LYRM7, OAS1, CCDC81, UBAP2, CDC6, DDX60L, TMEM97, KLHL38, PEX5, PEX6,
GNAI2, POMK, RPS11, TSSC4, EIPR1, RRAGA, RRAGB, PTPRF, PTPRA, DNAAF19, IFT27, IFT22, RNASEH1, RC3H2, IFIT1, ZFP28, WDR37, EIF4A2, KCNC4, GIGYF2, TLE1, ABITRAM, TFPI, CARINH, RIMOC1,
BRD10, LTBP1, LRWD1, MBD1, REXO2, SLC25A12, CCDC12, ZNF280D, STAR, COX6B2, IRF3, IRF1, SNX27, RUNDC1, DDX19A, TRIM68, UNG, TRIM65, TRIT1, NRF1, SERTAD2, SERTAD4, ARAP1, ACMSD, RAB15,
DMTF1, TELO2, TNFRSF14, VIRMA, TNFRSF1A, HPRT1, CHRD, WASL, RHOBTB1, CXorf38, CCNG2, GCAT, DAP, LRP12, BICD2, AGL, AGK, AGA, PIK3CA, PPP4C, ZSWIM6, ZSWIM7, ZSWIM1, ZSWIM8, MAX,
ERI3, CTH, VPS35L, ARF1, RAB11FIP1, AASS, CD44, CD47, FAR2, PAK2, PAK3, MFSD2A, NUBP2, NUBP1, GAS1, GAS6, LYSMD2, CHPF2, PSAPL1, UNK, CUL9, CUL7, ICOSLG, ANXA11, MRPL4,
MRPL2, MRPL3, MRPL1, MRPL9, RTKN, CD79B, MEOX1, CERT1, GFUS, RPS6KC1, IDO1, CATSPER2, LRRC8C, SLF2, PA2G4, ULBP2, UQCC3, UQCC2, POLR2A, POLR2C, VBP1, ITFG2, TMEM230, MSX1, SIN3A,
TMCO6, UACA, ING5, ING1, SGK1, ACP5, ACP1, MEX3B, MTMR4, MTMR3, TACSTD2, FARP2, FARP1, SNAP47, DEPDC7, DEPDC5, SCYL3, STXBP1, STXBP3, STXBP5, STXBP4, ENY2, HAP1, CDK1, CDK5,
CDK6, CDK7, HAPLN3, SUPT3H, PRKCI, PRKCD, PRKCZ, RER1, SGSM2, MUL1, PPIL4, PPIL6, YJU2, CCDC97, CCDC91, ZNF570, ZNF573, ZNF576, SETDB1, GPATCH8, RPL13, RPL18, GPATCH1, PDZK1IP1, FAM162A,
TOP3A, ILK, RABEP2, FLT3LG, FAM174A, RB1CC1, NSF, CENPC, MCF2L2, GSE1, CGREF1, PLEKHA4, PLEKHA6, TFE3, UBXN4, PLEKHA1, TFEC, BTBD8, ECI2, RTF1, SYVN1, ERRFI1, AMZ2, ZNF776, ZNF772,
GZMB, PPP2R1A, LEF1, MTFMT, PGF, DYM, IVNS1ABP, CBFB, CGNL1, TIFA, ZNF25, TMEM268, SH3TC1, RNPEP, RANBP9, CEMIP2, TSPO, PODXL, CAPRIN2, CCNT2, GAREM1, EARS2, TBX3, A2M, FAS,
COG3, COG2, COG6, COG4, PCBP2, LZTS2, NHSL1, COP1, TRMT5, TRMT1, MNAT1, SEMA3C, DESI1, ZNF251, ZNF250, CREB3L4, RARS2, PRR11, TIMM13, TIMM10, C6orf118, RNF25, RNF26, CNOT6, EAPP,
RASAL1, RASAL2, SLC12A6, SLC12A1, LRRCC1, CCDC120, STK24, TCF25, TCF20, PRR4, KDM4A, CRACR2A, PSME3, PSME1, TOPBP1, GRHPR, TAGLN2, ZMYND8, NARS2, NUP58, GMPS, MIS18BP1, CDS2, CDKN2C, CYP4V2,
FHIP1A, GSS, ATP2B1, ATP2B3, HSF2BP, NFATC3, SORL1, POLD1, POLD3, DLC1, NUB1, ID2, ID3, ID1, ORC5, ORC2, ORC1, DMKN, OSGEP, KIAA0586, BARX2, PLB1, SASH1, ALKBH5, CYB5B,
ZMPSTE24, MRPL37, MRPL38, THOC3, THOC1, THOC7, RECQL5, RECQL4, GON7, NLN, PHLDB3, MTMR10, BBX, ELOA, CEP57L1, POR, MON1B, RBM41, RBM42, PPM1F, PPM1D, PPM1B, PPM1L, GINS4, ADPRM,
ADI1, C9, C3, SH3D19, AP3B1, PPP1CB, ZYX, VSIG10, HSDL2, SOCS5, ABHD15, ABHD11, PTS, ARPC2, ERCC6L2, LAP3, RTL6, HIVEP1, EOGT, PGRMC2, PGRMC1, MINAR1, CMAS, SAMD15, SAMD12,
TEX9, POLR1G, ARHGAP17, ARHGAP15, ARHGAP10, ARHGAP18, BCDIN3D, TEDC1, HID1, TIMD4, ARFIP2, TRIP11, TRIP13, DNAL4, MIGA1, MIGA2, GTF2E2, PLEK2, DRC5, OXLD1, MSH6, COPA, ATF7IP, RESF1, LRRC71,
LRRC73, PNPLA7, PNPLA4, PNPLA8, PHTF2, WBP11, PRKRIP1, CCDC102B, LSG1, HNRNPLL, RFXANK, PIM2, SLC35A5, SLC35A2, ASIC4, ABCB11, RBPMS, TNPO1, METTL1, METTL4, METTL5, HCFC2, HCFC1, ASZ1, MINDY1,
PDPK1, MYO18A, IL16, NCAPD2, ZNF358, SRGAP1, SRGAP2, DLK1, RCC1L, GRIPAP1, ANKRD13D, PTK2B, MKLN1, TXNRD2, TXNRD3, CDKL5, CDKL3, CRYBG1, IQGAP1, IQGAP2, ZG16B, POU2F3, POU2F1, RNF187, RNF181,
RNF180, ZBTB21, CST3, MBIP, STRN4, MVB12A, COL13A1, AIMP2, CYCS, HSH2D, GPX1, INTS14, TRMT11, MYC, TRMT1L, AFG1L, SPC25, METAP2, CCDC66, MRPS35, TBC1D2, MRPS31, MRPS30, HSPA12B, FRMD4A,
FRMD4B, LSM12, ALDH9A1, LAMA1, LAMA4, TRIOBP, DYNLRB1, ABR, TEX261, TEX264, SAMD9L, VSIG4, NKAP, CYB5D2, MAPK7, PAF1, DTD1, LMTK1, GNB1L, ABHD14B, INTS6L, MAP6D1, KAT6A, NGEF, GPBP1L1,
BST2, ARLN, LY6K, TYW1, SPATA24, RUBCNL, CYC1, SCAMP4, TSPAN6, TSPAN9, ZNF449, SERAC1, RASD2, AP1G1, FCMR, SCP2, HJURP, DOK1, RAB3D, ARMC8, ARMC9, ARMC7, ARMC3, ACTL6A, RANGRF,
HSPA4, LIFR, CEP83, TTK, SFT2D1, DAP3, TMEM192, FOXC1, SHROOM2, MIOX, RPN1, RPN2, PES1, ASB3, ASB9, ZNF606, ZNF608, PIRT, GCK, DLST, SNAPIN, VASP, PAPOLG, ZSCAN32, ZSCAN31,
ZSCAN30, WDR62, SKIC8, CFAP251, KIF5B, IFNGR1, FSAF1, USP48, USP42, VAT1L, RPS7, VDAC3, VDAC2, VDAC1, MCM3AP, RPL28, RPL21, RPL23, ZUP1, MISO1, C3orf38, ACYP1, ACSL4, ACSL5, AP1AR,
NEDD4, DECR1, COMMD9, ZMYM2, ZMYM4, ANO7, HIP1R, GTF2I, CHUK, APOBEC3A, LPIN3, SLC1A1, SLC1A3, MCUB, CCNL1, NOMO1, BAZ1A, GTF2IRD1, TBC1D30, TBC1D32, TRNAU1AP, TMEM126A, TMEM126B, SF3B4, RLIM,
MCRIP1, EDRF1, PKD2L2, CWC25, CWC22, C9orf40, CARNMT1, C9orf43, FMO3, CASZ1, JADE3, SHQ1, KRT86, TSEN2, FAIM, STX10, STX17, MOSPD2, DPP8, DPP9, DPP7, HS1BP3, TMIGD1, STMN1, DNAAF1,
CEP164, BCAN, CFAP97, CWF19L1, CWF19L2, DUSP8, RBL2, TMLHE, SEMA4D, ZNF195, HOXC11, RTTN, OTUD4, PEA15, BNC2, CRAMP1, RAD18, LINS1, TNNC1, SEC62, HRNR, TPT1, FAM185A, MYH6, MYH7,
MYH9, VGLL3, MARF1, SATB2, CNNM3, PIP5K1C, PIP5K1A, UBN2, GPR34, SUGT1, ZC3HAV1, RIPK4, SCEL, PUS10, DIP2B, AHCYL1, AHCYL2, CAPN7, CAPN6, CAPN5, CAPN2, DLEU1, GRAMD2B, GRAMD2A, ZNF527,
ZNF526, C1GALT1, PIM1, GORAB, FKBP7, FKBP8, FKBP9, C9orf78, TBCE, AK7, AK5, ETAA1, RCAN1, RCAN3, PARVA, BEND2, BEND3, GRAMD1A, YAP1, TUBGCP5, KIF13A, HPS3, ARID1B, YIPF3, YIPF2,
YIPF4, LRRC75A, YPEL5, MRTFA, SAPCD2, EIF4H, EIF4E, EIF4B, RPL10A, USP4, USP5, KRABD5, ZC3H7B, LINGO2, PRPSAP2, MYO5A, FAM13C, SPMAP2, DARS2, STAT3, STAT2, SUCLG2, ALDOC, TMOD3, ZNF79,
ZNF76, ZNF77, LNPK, CPS1, BET1L, NOM1, PHF20L1, ACAP3, ATRN, SELENOM, SELENOK, SELP
